Organism: Homo sapiens
Source: Harmonizome dataset DISEASES Text-mining Gene-Disease Association Evidence Scores
Set type: disease
Association: gene-disease associations from automated text-mining of biomedical literature
Measurement: association by text-mining

Genes (73):
CRP, TNFRSF1B, NAA11, IL6, ANKLE2, OR2H2, PHB2, IL1B, MT4, TNF, TLR2, MMP2, MRAP, MMP9, DEFB4A, MMP3, BTK, AMIGO2, SERPINH1, SPG7, MMP13, TFF3, CD4, UBE2K, BCKDHA,
CD68, QPCT, TNFRSF1A, MAPK11, SDF4, ACAN, TLR1, TRAF6, ACAA1, SEMA6C, STK4, UST, CREG1, CAT, HUNK, LARS1, GUSB, FUT4, FN1, LTF, TIMP1, HSPD1, PTGS2, CTSK, CD79A,
SLC2A9, LYZ, ADA, TREM1, IL1RN, KDM1A, CD38, PIN1, MEFV, PER1, HGS, SERPINA5, SELL, MMP1, ZMPSTE24, CCL18, IL18, SOD2, MMP7, MPO, IL1R1, NDUFS3, IBSP

Set: septic arthritis
An arthritis that involves infection by a pathogen located_in joint. (Human Disease Ontology, DOID_813)
